Zfp128
Mus musculus, miEAA, miRTarBase mature

microRNAs (4):
mmu-miR-468-3p mmu-miR-466i-3p mmu-miR-362-3p mmu-miR-329-3p
